# sensory perception of bitter taste

Organism: Mus musculus
Source: Gene Ontology annotations
Aspect: biological process
Evidence codes: IEA electronic annotation; IGI genetic interaction; IMP mutant phenotype

The series of events required to receive a bitter taste stimulus, convert it to a molecular signal, and recognize and characterize the signal. This is a neurological process.

Genes annotated directly (7):
- Tas2r105 (taste receptor, type 2, member 105): acts upstream of or within, IMP PMID:15759003
- Itpr3 (inositol 1,4,5-triphosphate receptor 3): acts upstream of or within, IMP PMID:17925404
- Gnat3 (G protein subunit alpha transducin 3): acts upstream of or within, IMP PMID:12379596; IMP PMID:15342734
- Reep2 (receptor accessory protein 2): acts upstream of or within, IGI with UniProtKB:Q9NYV7 PMID:20943918
- Rgs21 (regulator of G-protein signalling 21): involved in, IMP PMID:29701767
- Plcb2 (phospholipase C, beta 2): acts upstream of or within, IMP PMID:15759003 | involved in, IEA
- Calhm1 (calcium homeostasis modulator 1): involved in, IMP PMID:23467090

Further genes annotated to more specific terms (46):
Tas2r119, Tas2r108, Pip, Tas2r109, Tas2r107, Tas2r131, Tas2r106, Rtp3, Tas2r125, Tas2r123, Tas2r104, Ca6, Tas2r103, Tas2r129, Tas2r136, Tas2r126, Tas2r110, Tas2r139, Pigr, Tas2r135, Tas2r140, Rtp1, Tas2r117, Tas2r121, Rtp2,
Tas2r124, Tas2r130, Tas2r138, Gnat2, Tas2r120, Tas2r134, Azgp1, Tas2r113, Tas2r116, Tas2r122, Tas2r144, Lpo, Gnat1, Tas2r137, Sval2, Rtp4, Tas2r114, Tas2r118, Tas2r102, Tas2r143, Tas2r115

Identifier: GO:0050913
Synonyms: bitter taste perception
Parent terms: is a sensory perception of taste
Child terms with annotated genes: detection of chemical stimulus involved in sensory perception of bitter taste (48)
